Organism: Dictyostelium discoideum
Source: Gene Ontology annotations
Aspect: molecular function
Evidence codes: IEA electronic annotation

Genes annotated directly (1):
- coq7 (ubiquinone biosynthesis protein): enables, IEA

Further genes annotated to more specific terms (8):
DDB_G0289931 DDB_G0289929 DDB_G0289925 DDB_G0289927 DDB_G0289605 DDB_G0271660 DDB_G0289779 kmo

GO term: oxidoreductase activity, acting on paired donors, with incorporation or reduction of molecular oxygen, NAD(P)H as one donor, and incorporation of one atom of oxygen
Catalysis of an oxidation-reduction (redox) reaction in which hydrogen or electrons are transferred from NADH or NADPH and one other donor, and one atom of oxygen is incorporated into one donor.
Identifier: GO:0016709
Parent terms: is a monooxygenase activity; is a oxidoreductase activity, acting on paired donors, with incorporation or reduction of molecular oxygen
Child terms with annotated genes: N,N-dimethylaniline monooxygenase activity (7); kynurenine 3-monooxygenase activity (1); 3-demethoxyubiquinone 3-hydroxylase (NADH) activity (1)
